microRNA set: modulation of excitatory postsynaptic potential
Species: Homo sapiens
Database: miEAA, miRPathDB GO Biological process mature

microRNAs (2):
hsa-miR-200c-3p, hsa-miR-378a-3p
